COLO678 LARGE INTESTINE
Homo sapiens, Enrichr library Cancer Cell Line Encyclopedia

Set type: genes highly expressed in a cancer cell line relative to other lines
Resource: https://portals.broadinstitute.org/ccle/home

Genes (138):
ABCA12, ACADL, ACTL8, ALPP, ANKRD49, APCDD1, ARAP1, ARHGAP23, ARHGEF11, ARMC12, ATP6AP1L, BARX2, BCLAF3, BEAN1, C1orf105, C2CD2L, CAPN6, CASQ1, CCDC160, CCDC186, CCDC191, CEL, CLIC5, CREG2, CST5,
CST7, CSTL1, CYP1A1, CYP1A2, DIRAS3, DLG1, EDN3, ELOVL3, ENTREP2, F5, FGD3, FLJ41484, FSIP1, GATA2, GGT6, GJA5, GPR83, GPSM2, GRAMD2A, H19, HOTTIP, HOXA11-AS, HPGD, IGDCC3, IGFL2,
ILDR2, KCNJ5-AS1, KRT71, LGR6, LOC100272228, LOC100505576, LOC100506431, LOC100506629, LOC100506995, LOC100507077, LOC152586, LOC158572, LOC170425, LOC388630, LOC90246, LOXL4, LRP2, LY6D, MCF2L, MIR205, MLLT6, MMRN2, MSH3, MYO15A, NEB,
NF1, NUP210L, NYNRIN, OR5P2, OXGR1, PADI1, PAGE4, PCP4, PDE4D, PEX12, PGAP3, PIWIL4, PLCB1, PLEKHS1, PLXDC2, PLXNB1, POU2F3, PPM1H, PRAC1, PRAC2, PRDX6, PRR9, PTCHD4, PTPRU, RAB11A,
RAB11FIP4, RALGAPB, RASL10B, ROR1, RUFY2, SCYL3, SEMA5A, SGPL1, SIGLEC6, SLC24A1, SLC4A3, SNCG, SNHG28, SP6, SPATA18, SPG21, SUCO, SYNRG, TAB3, TCHH, TENT2, TM7SF3, TNFRSF10C, TNFRSF19, TNFSF15,
TNS4, UPK2, UPK3A, USP27X, VGLL1, WIPF2, XK, XKRX, XPC, ZNF311, ZNF488, ZNF641, ZSCAN4
